p31
Homo sapiens, Harmonizome dataset GeneRIF Biological Term Annotations

Set type: biological term
Association: gene-biological term associations from literature-supported statements describing functions of genes
Measurement: association by literature curation

Genes (7):
USE1, RIOX1, NBAS, FAIM, ZW10, MAD2L1, RINT1
